# PMC6923491 F2

Organism: Homo sapiens
Source: Enrichr library PFOCR Pathways 2023
Set type: genes read from a pathway figure of a published paper
Resource: https://pfocr.wikipathways.org/

Genes (9):
- GRB2 (growth factor receptor bound protein 2)
- GAB1 (GRB2 associated binding protein 1)
- BDNF (brain derived neurotrophic factor)
- CRK (CRK proto-oncogene, adaptor protein)
- FRS2 (fibroblast growth factor receptor substrate 2)
- PIR (pirin)
- GSK3B (glycogen synthase kinase 3 beta)
- NGF (nerve growth factor)
- MAK (male germ cell associated kinase)

Study: PMC6923491
